Organism: Schizosaccharomyces pombe
Source: Gene Ontology annotations
Aspect: biological process
Evidence codes: IBA biological aspect of ancestor; IEA electronic annotation; IGI genetic interaction; IMP mutant phenotype; ISO sequence orthology; ISS sequence or structural similarity

Genes annotated directly (24):
- rtt109 (histone lysine acetyltransferase Rtt109): involved in, IMP PMID:17369611; IBA
- tos4 (transcription factor): involved in, ISO
- rad21 (mitotic cohesin complex non-SMC subunit Rad21): involved in, IMP (happens during mitotic interphase) PMID:15329725
- cut2 (securin cut2): involved in, IMP (happens during mitotic interphase) PMID:15329725
- hht1 (histone H3 h3.1): involved in, IGI with rtt109 PMID:17369611; IMP PMID:17369611; IEA
- csn2 (COP9/signalosome complex subunit Csn2): involved in, IMP PMID:11854407
- hht2 (histone H3 h3.2): involved in, IGI with rtt109 PMID:17369611; IMP PMID:17369611; IEA
- nse5 (Smc5-6 complex non-SMC subunit Nse5): involved in, IMP PMID:16478984
- myh1 (DNA adenine glycosylase Myh1): involved in, IMP PMID:23677513
- csn1 (COP9/signalosome complex subunit Csn1): involved in, IMP PMID:11854407
- kpa1 (DinB-like DNA repair polymerase kappa): involved in, IMP PMID:12514100
- mus7 (DNA repair protein Mus7/Mms22): involved in, IGI with brc1 PMID:17660542; IEA
- dma1 (mitotic spindle checkpoint ubiquitin ligase Dma1): involved in, IMP PMID:36138017
- hht3 (histone H3 h3.3): involved in, IGI with rtt109 PMID:17369611; IMP PMID:17369611; IEA
- fum1 (fumarate hydratase): involved in, ISS
- ham1 (nucleoside triphosphatase Ham1): involved in, ISO
- nse6 (Smc5-6 complex non-SMC subunit Nse6): involved in, IMP PMID:16478984
- rqh1 (RecQ type DNA helicase Rqh1): involved in, IMP PMID:9372918
- def1 (RNAPII degradation factor Def1): involved in, ISO
- swi3 (replication fork protection complex subunit Swi3): involved in, IEA; IBA
- mcl1 (DNA polymerase alpha accessory factor Mcl1): involved in, IMP (happens during mitotic S phase) PMID:15643072
- rad55 (DNA recombination mediator, RecA family ATPase Rad55/Rhp55): involved in, IMP PMID:10430583
- cut1 (separase): involved in, IMP (happens during mitotic interphase) PMID:15329725
- clp1 (Cdc14 family protein phosphatase Clp1): involved in, IMP PMID:22918952

Genes annotated directly: involved in, IBA (12):
duf89, cul4, kin17, dpb4, sir2, duf8901, mdb1, uba1, SPOM_SPCC737.07C, cka1, irc20, psy2

Genes annotated directly: involved in, IEA (7):
brc1, rhp18, hnt3, alp5, rad4, tel1, ofd2

Further genes annotated to more specific terms (218):
act1 adl1 alp13 apn2 arp8 ast1 atl1 bdc1 bdf1 bdf2 bun107 cdc1 cdc13 cdc17 cdc2 cdc20 cdc24 cdc25 cdc27 cdc45 cdc6 cdm1 cds1 chk1 chl1
ckn1 crb2 ctp1 dbl2 ddb1 dfp1 dmc1 dna2 dpb2 drc1 dss1 eaf6 eaf7 elg1 eme1 epl1 eso1 exo1 exo5 fan1 fbh1 fft1 fft2 fft3 fml1
fml2 gcn1 gcn2 hrq1 hsk1 hst4 hta1 hta2 htb1 hus1 hus5 iec1 ies2 ies6 ino80 lig4 lub1 mag1 mag2 mcm2 mcm3 mcm4 mcm5 mcm6 mcm7
mgm101 mgs1 mhf1 mhf2 mis4 mkt1 mlh1 mms1 mms2 mrc1 mre11 msh1 msh2 msh3 msh6 mst1 mug51 mus81 nbs1 nht1 nse1 nse2 nse3 nse4 nth1
pcf1 pcf2 pcf3 pcn1 pfh1 pku70 pku80 pli1 pmh1 pms1 png1 png2 pnk1 pof5 pol1 pol4 pph3 psf2 pso2 pst3 ptr8 pxd1 rad1 rad13 rad15
rad16 rad17 rad2 rad24 rad25 rad26 rad3 rad50 rad51 rad52 rad54 rad57 rad60 rad8 rad9 rap1 rdh54 rdl1 rec12 rev1 rev3 rev7 rfc1 rfc2 rfc3
rfc4 rfc5 rfp1 rfp2 rhp14 rhp16 rhp1602 rhp23 rhp26 rhp41 rhp42 rhp6 rhp7 rlp1 rmi1 rnh201 rpb9 rrp1 rrp2 rti1 rtt106 set9 sfr1 sld3 sld5
slx1 slx4 smc5 smc6 SPOM_SPAC11H11.03C SPOM_SPAC12G12.16C SPOM_SPAC1B3.02C SPOM_SPAC824.03C SPOM_SPBC19G7.04 srs2 ssb1 ssb2 ssb3 ssl1 swc4 swi1 swi10 swi5 sws1 taz1 tdp1 tfb1 tfb2 tfb4 tfb5
thp1 tlh1 tlh2 top3 tra1 tra2 ubc13 ung1 uve1 vid21 wdr21 wdr70 wee1 wss1 wss2 xlf1 xrc4 yaf9

GO term: DNA damage response
Any process that results in a change in state or activity of a cell (in terms of movement, secretion, enzyme production, gene expression, etc.) as a result of a stimulus indicating damage to its DNA from environmental insults or errors during metabolism.
Identifier: GO:0006974
Synonyms: cellular DNA damage response; cellular response to DNA damage stimulus; response to genotoxic stress
Parent terms: is a cellular response to stress
Child terms with annotated genes: DNA repair (193); DNA damage tolerance (17); signal transduction in response to DNA damage (34); telomere maintenance in response to DNA damage (2); DNA repair-dependent chromatin remodeling (27)
